dimethylallyl diphosphate biosynthetic process
Drosophila melanogaster, Gene Ontology annotations

The chemical reactions and pathways resulting in the formation of dimethylallyl diphosphate.

Identifier: GO:0050992
Synonyms: dimethylallyl diphosphate anabolism; dimethylallyl diphosphate biosynthesis; dimethylallyl diphosphate formation; dimethylallyl diphosphate synthesis; dimethylallyl pyrophosphate biosynthesis; dimethylallyl pyrophosphate biosynthetic process
Parent terms: is a phospholipid biosynthetic process; is a dimethylallyl diphosphate metabolic process
Aspect: biological process
Evidence codes: IEA electronic annotation

Genes annotated directly (1):
- Idi (Isopentenyl-diphosphate delta isomerase): involved in, IEA
